cysteine-S-conjugate beta-lyase activity
Bos taurus, Gene Ontology annotations

Catalysis of the reaction: S-substituted L-cysteine + H2O = a thiol + NH4+ + pyruvate.

Identifier: GO:0047804
Synonyms: cysteine-S-conjugate b-lyase activity
Parent terms: is a carbon-sulfur lyase activity
Aspect: molecular function
Evidence codes: IEA electronic annotation; ISS sequence or structural similarity

Genes annotated directly (4):
- A0AAF6YGX9: enables, IEA
- KYAT3 (kynurenine aminotransferase 3): enables, IEA; ISS
- KYAT1 (kynurenine aminotransferase 1): enables, IEA
- LOC104968656 (kynurenine--oxoglutarate transaminase 1): enables, IEA
